GO term: 3alpha,7alpha,12alpha-trihydroxy-5beta-cholestanoyl-CoA 24-hydroxylase activity
Species: Gallus gallus
Database: Gene Ontology annotations
Description: Catalysis of the reaction: (25R)-3alpha,7alpha,12alpha-trihydroxy-5beta-cholestan-26-oyl-CoA + H2O + acceptor = (24R,25R)-3alpha,7alpha,12alpha,24-tetrahydroxy-5beta-cholestan-26-oyl-CoA + reduced acceptor.
Identifier: GO:0033791
Parent terms: is a oxidoreductase activity, acting on CH or CH2 groups
Aspect: molecular function
Evidence codes: IBA biological aspect of ancestor; IEA electronic annotation

Genes annotated directly (1):
- ACOX2 (acyl-CoA oxidase 2): enables, IBA; IEA
